Organism: Homo sapiens
Source: DGIdb

Targets (10):
- CHRNA4 (cholinergic receptor nicotinic alpha 4 subunit): TEND, TdgClinicalTrial
- CHRNA7 (cholinergic receptor nicotinic alpha 7 subunit): TEND, TdgClinicalTrial
- GABRA1 (gamma-aminobutyric acid type A receptor subunit alpha1): TEND, TTD, TdgClinicalTrial
- GABRA2 (gamma-aminobutyric acid type A receptor subunit alpha2): TEND, TdgClinicalTrial
- GABRA3 (gamma-aminobutyric acid type A receptor subunit alpha3): TEND, TdgClinicalTrial
- GABRA4 (gamma-aminobutyric acid type A receptor subunit alpha4): TEND, TdgClinicalTrial
- GABRA5 (gamma-aminobutyric acid type A receptor subunit alpha5): TEND, TdgClinicalTrial
- GABRA6 (gamma-aminobutyric acid type A receptor subunit alpha6): TEND, TdgClinicalTrial
- GRIA2 (glutamate ionotropic receptor AMPA type subunit 2): TEND, TdgClinicalTrial
- GRIK2 (glutamate ionotropic receptor kainate type subunit 2): TEND, TdgClinicalTrial

Compound: SECOBARBITAL
